Kinase: TEK (TEK receptor tyrosine kinase)
Species: Homo sapiens
Database: KEA3, GTEx.coexp library
Content: genes co-expressed with the kinase across GTEx samples

Co-expressed genes (300):
A2M, ABLIM3, ACKR1, ACVRL1, ADAMTS15, ADCY4, ADGRF5, ADGRL2, ADGRL4, ADH1B, ADRB1, AFAP1L1, AGER, AGTR1, ANKRD29, ANO2, AOC3, APOL3, APOLD1, AQP1, AQP7, ARAP3, ARHGAP29, ARHGAP31, ARHGEF15,
AVPR2, BCL6B, BMP6, BMPR2, BTNL9, C1QTNF5, C20orf202, CALCRL, CASKIN2, CAV1, CAV2, CAVIN2, CCDC102B, CCDC50, CCDC68, CCDC85A, CD300LG, CD34, CD36, CD59, CD93, CDH5, CEMIP2, CHRDL1, CLDN5,
CLEC14A, CLEC1A, CLEC3B, CLIC2, CMAHP, COL4A1, COX4I2, CPNE8, CYGB, CYYR1, DIPK2B, DLC1, DLL4, DOCK6, DOCK9, DUSP6, EBF1, EBF3, ECEL1P2, ECSCR, EDN1, EDNRB, EFCC1, EFNB1, EFNB2,
EGFL7, EHD2, ELK3, EMCN, EMP2, ENG, EPAS1, EPB41L4A, ERG, ESAM, ETS1, F2RL3, F8, FAM110D, FAM124B, FAM162B, FAM241A, FCN3, FGD5, FLI1, FLT1, FLT4, FMO2, FZD4, GALNT18,
GARRE1, GBP4, GIMAP1, GIMAP4, GIMAP5, GIMAP6, GIMAP7, GIMAP8, GJA4, GNG11, GPC3, GPR4, GPRC5A, GRK5, GUCY1A2, HDAC7, HECW2, HEG1, HEY1, HID1-AS1, HIGD1B, HIPK3, HSPA12B, HTR1F, HYAL2,
ICAM2, IFI27, IFNGR1, IL15RA, IL1R1, IL3RA, IL6ST, INMT, ITM2A, JAM2, KANK3, KCTD12, KDR, KIAA0040, KIF26A, KLF7, LDB2, LEPROT, LHFPL6, LHX6, LIFR, LINC00622, LINC01140, LINC01169, LINC01537,
LINC01929, LINC02185, LINC02237, LPL, LRRC32, LRRC8C, LUM, MEOX1, MFAP3, MMRN2, MOCS1, MRTFB, MS4A15, MSN, MSR1, MYCT1, MYO1C, NCKAP5, NDNF, NEDD9, NES, NEURL1B, NFIB, NHERF2, NOS3,
NOSTRIN, NOTCH4, NPR1, NR1H3, NRP1, PALM2AKAP2, PALMD, PCAT19, PCDH12, PDGFB, PDGFRB, PEAR1, PHLDB1, PIK3C2A, PIK3R3, PKN3, PLEKHG1, PLEKHH2, PLSCR4, PLXND1, PML, PODXL, PPARG, PREX2, PRKCH,
PRXL2C, PTPN12, PTPRB, PTPRG, PTPRM, PZP2P, RAMP2, RAMP2-AS1, RAMP3, RAPGEF3, RASIP1, RBM17, RBMS1, RBMS2, RBMS3, REM1, RGCC, RHOJ, RHOXF1-AS1, RIN2, RIPOR1, ROBO4, S1PR1, SASH1, SCARF1,
SELP, SEMA3G, SERPING1, SFTA1P, SH2B3, SH2D3C, SH3D19, SHANK3, SHE, SHROOM4, SLC12A4, SLC5A4, SLC66A1LP, SLC6A4, SLCO2A1, SLCO4A1, SLFN11, SMAD6, SNRK, SOX13, SOX17, SOX18, SPAAR, SPRED2, SPRY1,
SPRY4, SPTBN1, ST6GALNAC3, ST8SIA6, STARD8, STING1, STOM, SWAP70, SYT15, TACC1, TAL1, TAMALIN, TBX2, TBX2-AS1, TBX4, TCF21, TCF4, TCIM, TCN2, TFPI, TGFBR2, THSD1, TIE1, TIMP3, TIMP4,
TINAGL1, TM4SF1, TM4SF18, TMEM100, TMEM204, TMEM255B, TMEM273, TMEM44, TMEM88, TNFAIP1, TNS2, TSPAN4, USHBP1, UTRN, VAMP5, VEGFC, VEGFD, VIPR1, VWF, WNT11, WNT2, WWC2, YES1, ZNF366, ZNF792
